Carollia perspicillata: curated Gene Ontology annotations
Source: UniProt-GOA
Evidence codes: ISS sequence or structural similarity

ATP hydrolysis activity (molecular function, GO:0016887)
- CFTR (Cystic fibrosis transmembrane conductance regulator): enables, ISS

D1 dopamine receptor binding (molecular function, GO:0031748)
- CAV2 (Caveolin-2): enables, ISS PMID:15569306

DNA-binding transcription activator activity, RNA polymerase II-specific (molecular function, GO:0001228)
- HOXD13 (Homeobox protein Hox-D13): enables, ISS

DNA-binding transcription factor activity (molecular function, GO:0003700)
- HOXD13: enables, ISS

bicarbonate transmembrane transporter activity (molecular function, GO:0015106)
- CFTR: enables, ISS

chloride channel activity (molecular function, GO:0005254)
- CFTR: enables, ISS

chloride channel inhibitor activity (molecular function, GO:0019869)
- CFTR: enables, ISS

chloride transmembrane transporter activity (molecular function, GO:0015108)
- CFTR: enables, ISS

intracellularly ATP-gated chloride channel activity (molecular function, GO:0005260)
- CFTR: enables, ISS

apical plasma membrane (cellular component, GO:0016324)
- CFTR: located in, ISS

caveola (cellular component, GO:0005901)
- CAV2: located in, ISS PMID:15703204

early endosome (cellular component, GO:0005769)
- CFTR: located in, ISS

early endosome membrane (cellular component, GO:0031901)
- CFTR: located in, ISS

endoplasmic reticulum membrane (cellular component, GO:0005789)
- CFTR: located in, ISS

membrane (cellular component, GO:0016020)
- CFTR: located in, ISS

mitochondrial inner membrane (cellular component, GO:0005743)
- MT-CYB (Cytochrome b): located in, ISS

nucleus (cellular component, GO:0005634)
- HOXD13: located in, ISS
- CFTR: located in, ISS

perinuclear region of cytoplasm (cellular component, GO:0048471)
- CAV2: located in, ISS PMID:18081315

pi-body (cellular component, GO:0071546)
- ASZ1 (Ankyrin repeat, SAM and basic leucine zipper domain-containing protein 1): located in, ISS

plasma membrane (cellular component, GO:0005886)
- CFTR: located in, ISS

plasma membrane raft (cellular component, GO:0044853)
- CAV2: located in, ISS PMID:15569306

recycling endosome membrane (cellular component, GO:0055038)
- CFTR: located in, ISS

bicarbonate transport (biological process, GO:0015701)
- CFTR: involved in, ISS

caveola assembly (biological process, GO:0070836)
- CAV2: involved in, ISS PMID:12633858

cellular response to cAMP (biological process, GO:0071320)
- CFTR: involved in, ISS

cellular response to forskolin (biological process, GO:1904322)
- CFTR: involved in, ISS

chloride transmembrane transport (biological process, GO:1902476)
- CFTR: involved in, ISS

endoplasmic reticulum organization (biological process, GO:0007029)
- CAV2: involved in, ISS

intracellular pH elevation (biological process, GO:0051454)
- CFTR: involved in, ISS

male meiotic nuclear division (biological process, GO:0007140)
- ASZ1: involved in, ISS

membrane hyperpolarization (biological process, GO:0060081)
- CFTR: involved in, ISS

mitochondrion organization (biological process, GO:0007005)
- CAV2: involved in, ISS

multicellular organismal-level water homeostasis (biological process, GO:0050891)
- CFTR: involved in, ISS

negative regulation of endothelial cell proliferation (biological process, GO:0001937)
- CAV2: involved in, ISS

obsolete vesicle docking (biological process, GO:0048278)
- CAV2: involved in, ISS PMID:12743374

positive regulation of dopamine receptor signaling pathway (biological process, GO:0060161)
- CAV2: involved in, ISS PMID:15569306

positive regulation of transcription by RNA polymerase II (biological process, GO:0045944)
- HOXD13: involved in, ISS

response to endoplasmic reticulum stress (biological process, GO:0034976)
- CFTR: involved in, ISS

skeletal muscle fiber development (biological process, GO:0048741)
- CAV2: involved in, ISS

sperm capacitation (biological process, GO:0048240)
- CFTR: involved in, ISS

spermatogenesis (biological process, GO:0007283)
- ASZ1: involved in, ISS

transepithelial water transport (biological process, GO:0035377)
- CFTR: involved in, ISS

transposable element silencing (biological process, GO:0010526)
- ASZ1: involved in, ISS

vesicle fusion (biological process, GO:0006906)
- CAV2: involved in, ISS PMID:12743374
